Compound: Retinoic acid
Organism: Homo sapiens
Source: DSigDB
Evidence: PubChem bioassay activity

Targets (41):
- ABCB1 (ATP binding cassette subfamily B member 1)
- AHR (aryl hydrocarbon receptor)
- AR (androgen receptor)
- CFTR (CF transmembrane conductance regulator)
- DUSP1 (dual specificity phosphatase 1)
- EHMT2 (euchromatic histone lysine methyltransferase 2): Potency 50.1187 uM
- ESR1 (estrogen receptor 1): Potency 0.077 uM; ER Potency (uM) 0.118832 uM; ER Potency (uM) 0.126872 uM; Potency 0.3349 uM
- ESRRA (estrogen related receptor alpha)
- ESRRB (estrogen related receptor beta)
- ESRRG (estrogen related receptor gamma)
- HIF1A (hypoxia inducible factor 1 subunit alpha): Potency 0.2512 uM
- HNF4A (hepatocyte nuclear factor 4 alpha)
- HSPB1 (heat shock protein family B (small) member 1): Ratio Potency (uM) 59.2586 uM
- KAT2A (lysine acetyltransferase 2A): Potency 31.6228 uM
- NFE2L2 (NFE2 like bZIP transcription factor 2): Potency 54.4827 uM
- NR0B1 (nuclear receptor subfamily 0 group B member 1)
- NR1H2 (nuclear receptor subfamily 1 group H member 2)
- NR1H3 (nuclear receptor subfamily 1 group H member 3)
- NR1H4 (nuclear receptor subfamily 1 group H member 4): Ratio Potency (uM) 28.7233 uM; Potency 38.8524 uM; Ratio Potency (uM) 38.8524 uM; Potency 49.0381 uM
- NR1I2 (nuclear receptor subfamily 1 group I member 2): Potency 25.1189 uM; Potency 39.8107 uM
- NR1I3 (nuclear receptor subfamily 1 group I member 3)
- NR2C1 (nuclear receptor subfamily 2 group C member 1)
- NR2F6 (nuclear receptor subfamily 2 group F member 6)
- NR3C1 (nuclear receptor subfamily 3 group C member 1): Potency 54.8805 uM
- NR3C2 (nuclear receptor subfamily 3 group C member 2)
- NR4A1 (nuclear receptor subfamily 4 group A member 1)
- NR4A2 (nuclear receptor subfamily 4 group A member 2)
- NR5A1 (nuclear receptor subfamily 5 group A member 1)
- NR5A2 (nuclear receptor subfamily 5 group A member 2)
- NR6A1 (nuclear receptor subfamily 6 group A member 1)
- PPARD (peroxisome proliferator activated receptor delta): Ratio Potency (uM) 2.87233 uM
- PPARG (peroxisome proliferator activated receptor gamma): Ratio Potency (uM) 0.254733 uM; Ratio Potency (uM) 0.334093 uM; Potency 0.5354 uM; Ratio Potency (uM) 0.556323 uM
- PTGER2 (prostaglandin E receptor 2)
- RARA (retinoic acid receptor alpha)
- RARB (retinoic acid receptor beta)
- RARG (retinoic acid receptor gamma)
- RXRA (retinoid X receptor alpha): Potency 0.1259 uM; Potency 2.8184 uM
- RXRG (retinoid X receptor gamma)
- THRA (thyroid hormone receptor alpha)
- USP1 (ubiquitin specific peptidase 1): Potency 79.4328 uM
- VDR (vitamin D receptor): Potency 44.6684 uM; Potency 50.1187 uM
